Phenotype: trachea
Species: Drosophila melanogaster
Database: FlyBase phenotype annotations (phenotypic class, or the anatomical structure affected)

Genes whose perturbation gives this phenotype (1):
- Hr3 (Hormone receptor 3): Hr3<22-35> PMID:10419696; Hr3<G60S> PMID:10419696
